# pyroptotic cell death

Organism: Gallus gallus
Source: Gene Ontology annotations
Aspect: biological process
Evidence codes: IBA biological aspect of ancestor; IEA electronic annotation

A inflammatory cell death process associated with the generation of pyrogenic mediators that result from the activation of gasdermins.

Genes annotated directly (3):
- DFNA5 (DFNA5, deafness associated tumor suppressor): involved in, IBA
- DFNB59 (deafness, autosomal recessive 59): involved in, IBA
- NINJ1 (ninjurin 1): involved in, IBA; IEA

Further genes annotated to more specific terms (1):
GZMA

Identifier: GO:0141201
Parent terms: is a programmed cell death; is a pyroptotic inflammatory response
Child terms with annotated genes: cytotoxic T cell pyroptotic cell death (1)
